Transcription factor: PAX6 (paired box 6)
Species: Homo sapiens
Database: ChEA3 tissue library, breast
Content: genes co-expressed with the factor in samples of this tissue

Co-expressed genes (300):
KLF14, RBFOX3, RP11-144A16.5, SHISA7, STRC, GPR61, PLEKHD1, FRG1HP, KRTAP9-8, CCDC140, MTND5P23, RP11-841C19.4, GOLGA2P1, AL360294.1, KRTAP9-2, CCNT2P1, RP4-810F7.1, OLIG3, C9orf85, SOST, OTOG, AC073091.2, RP4-753D5.3, RP11-88L20.1, MTND6P10,
RP11-813B8.2, AC073150.6, INKA2, MYCLP2, CTD-2343P13.1, ELOC, KRTAP9-3, ABC9-43961700F1.1, OR4K16P, MTND2P20, GGT3P, RP11-48O20.5, SPATA31C2, KRTAP10-10, RP11-427E4.1, OR6C4, AKR1D1P1, P2RX6, RP11-278L15.4, NUTM1, RP11-265D19.7, MTND4P21, QRSL1P2, TEX56P, MAGEB5,
OR5B3, ANKRD63, EIF2AP4, GGT8P, MTHFD2P4, RPS12P15, RP11-385M4.3, MTND4P25, RABL2B, TECTB, RP11-575G13.3, HNRNPA1P40, RP11-366M4.18, AKR1B10P1, MED15P7, MTCYBP10, RP11-478B9.3, LLNLF-136C3.1, OR52A1, CA15P1, RP11-278L15.3, GSTA5, ZP3, MIPEPP1, HNRNPA1P69,
KCNK16, CTC-327F10.1, AC007136.1, RP11-12A20.4, AKR1B1P6, TAAR5, IGHV2OR16-5, NEK4P2, PRAMEF26, RP4-593A12.1, MRPS33P3, KRT18P4, RP11-544H14.1, FLYWCH1P1, RFPL3, MED15P6, AC090505.5, RP11-158L12.2, AC069154.4, CEACAMP5, FEM1AP4, DKKL1, RP11-434C1.5, GAMTP2, RP11-615I2.3,
ELOCP32, EXOSC3P2, CCDC149, RP11-98L5.5, RP11-118D22.3, RP11-21G20.4, TMEM97P2, PRDX3P3, ANKS6, UNC93B6, FAM220BP, AC004987.10, OR52B2, PTPRVP, STRCP1, CDK20, IGKV2OR2-1, AF121897.4, RP4-614C10.1, RP11-224O19.5, RP11-359P18.5, SIGLEC11, OR10AF1P, AC007908.1, AC009014.3,
CCL17, CCNB1IP1P1, ARL5AP2, GPHA2, RP5-1059H15.1, RP11-98P2.1, ZNF16, REXO1L3P, RP4-663N10.3, LINC02694, RP11-272M24.2, RP11-758H6.1, RP11-138A23.1, BCLAF1P1, TSPAN6, TMEM273, CTD-2315A10.2, HOXB1, RP11-228G3.1, RP11-638O6.1, IGHV3OR16-16, FEM1AP2, DNAJB3P, RPL23AP54, GLI1,
RNF138P2, RAB9BP1, AL133247.3, OR7E4P, GGTLC4P, SLC25A53, ELOCP30, RP11-365D9.1, IL31RA, RP11-740D6.3, RCC2P5, GGTLC5P, RFPL3S, AC005077.5, HMGB4, ZNF19, ATOH1, RP11-505K9.3, CDIPTOSP, RAET1M, ESCO1, C19orf84, C1orf94, RPL7P25, IGHVIII-67-4,
TP53TG3GP, FSD1, OR5AK3P, SATL1, CCDC187, PRAMEF11, BNIP3P2, AC009541.1, ZNF790, GTF3AP6, GPN2, FAM217A, HYAL6P, NUP210P1, OR1P1, TESPA1, RP11-295B17.6, PHB1P2, UBE3AP2, ZNF214, PHB1P14, DCAF13P3, HAUS8, SPATA22, AL928654.7,
GUCY2GP, OR4R3P, ANKRD33, APOO, PIP5K1P2, CTD-2008P7.7, ZNF526, SH3GL2, TBC1D22A, OR51R1P, VAX2, TRBV6-4, MRPS33, ACCS, BPIFA4P, RCC2P7, OR5AR1, CICP13, ELOA3P, NME1P1, CTD-2336O2.2, SLC6A17, RP11-986E7.2, OR8B12, ARGFXP1,
CFC1B, ACBD7, SPATA31E2P, MROH3P, GOLGA8S, CFAP61, YRDCP2, RP11-428F18.2, ANKRD13C-DT, FAR2, PHKBP1, RPS11P6, FGF18, RP11-249C24.12, KIAA1614, FOXG1, KRTAP12-3, OR51I1, ARL10, TPTE2, RNF113B, RP11-834C11.7, RP11-507J18.1, RPEP5, RP11-12A20.13,
RP11-96K14.1, RP11-191L9.5, MRO, PRPH, FEM1AP1, RPL5P16, CFL1P7, ZNF705G, OPA3, AC020983.5, BCL2L13, MTUS2, KLF8, TTLL9, RP4-609E1.2, KCNK4, LILRP1, ACER1, AF003529.2, OR10N1P, SPDYE19P, RP1-300I2.3, RP11-534I8.1, SRMP1, GPR3,
RP3-455E7.1, REXO1L1P, GRAMD4P1, FAM153A, DNAH3, MRPL50P4, RP11-344L13.1, ZNF599, HTRA4, RP3-454G6.2, OR51E1, HCN4, ANKRD20A19P, MUC12, POU4F1, VN2R1P, JADE2, REXO1L6P, RP5-998N21.3, SLC3A1, CEND1, MTHFD1P1, MYOZ3, RP6-186E3.1, CES4A
